# CK2A1 (casein kinase 2 alpha 1)

Organism: Homo sapiens
Source: KEA3, The Kinase Library library
Content: substrates predicted from peptide-array kinase motifs

Predicted substrates (688):
RBM5 NBAS RERE SARNP MYPN TADA3 MDN1 HACD3 DCAF8 MDC1 UBE2R2 ARHGEF26 DLC1 USP37 RASEF CHRDL2 MRE11 ANP32A ATN1 EEF1B2 FBRSL1 PHACTR4 BZW1 INTS3 RBM19
ESCO2 NMD3 ZBTB18 WNK2 RRP12 SERINC3 CRAMP1 SLC12A4 KRI1 SLF2 ZNF654 UFL1 BOP1 UCKL1 SHOX APC CEP68 ZRANB3 AKAP9 UBR5 UBL7 CIC HP1BP3 EEF1D CHRAC1
VPS13D WWOX NPM3 MCM10 CNTRL SATB1 GOPC HEXIM2 STK33 ZNF106 CEP170B MRTO4 EIPR1 ESPL1 TG SLC4A1AP ASCC2 CHD7 RIOK1 PHIP BRF1 MYLK SFSWAP CDC34 SUGP1
IWS1 USP14 KIAA1143 ZBTB7A MIA3 RRN3 DIS3L2 RAD51AP1 KAT6A ANK3 L1CAM CDC40 HUWE1 RNF146 EPB41L3 RBM25 NECTIN1 ATAD2 POLR1A GPATCH1 DAPK2 HDAC3 VPS50 RPL22L1 BIRC6
WBP4 SPDYE3 DHX57 STIL PPFIA1 TBC1D30 ZC3H8 VAMP4 PARD6G FURIN WDR70 DMXL1 RETREG2 RUBCN ZEB1 SNX1 KHDC4 CSPP1 LARP1 PML DDX11 TRIM24 LRATD1 BRD1 HDAC4
TGIF1 MLXIP PRCC CAVIN3 ZC3H14 MYCBP2 KIF13A MLPH CBX5 SNRNP200 EVI5 STK26 JMY PGRMC1 CCDC8 NUCLEOLIN MARVELD2 ARID4A HJURP MAX TASOR ZFC3H1 GTF2A1 WASHC2A RBM17
FRA10AC1 SLU7 RNF4 CHD4 ARAP1 CEP350 PAF1 FBXW5 UTP18 MIER1 MLLT3 TMPO IK WDR55 NPM1 MSL3 NCAPG RBM6 BRD2 STX1B CADPS2 EPB41L2 SUPT6H TOP2A VPS13A
TELO2 MTCL1 ASAP2 KIAA1671 CTR9 TBX3 SNAI2 MADD SEPTIN5 NSRP1 PHF11 LLGL2 GPN1 KMT2B FAM174C EHD2 NPHP1 PNISR CGN KIAA1549L INPPL1 MFSD6 TRA2A SETD1B DTNBP1
NUFIP1 BRD4 CTNNA1 ERBIN CTNNA2 WASHC2C RSF1 PPP1R2 N4BP2 KXD1 PPP6R3 ANKRD11 FTH1 PRKAR2A ATAD5 SRPRA PDCL LEMD3 CERS5 FAM219A HDGF PCGF6 TCEAL5 ZNF830 ARHGAP5
PTPRCAP OSBPL10 SF3A3 FANCM MCM6 TRPC3 ZFYVE19 FMN2 HSP90AB1 STARD3 SRRM1 RANGAP1 FAM193A RIC8A FAM234B INCENP CNKSR2 RCOR1 MPHOSPH10 RILP SASH1 BRD3 POLR2A PDE4D KDM5A
NEXN BRMS1 NACA DYNC1LI2 SAP30BP RIN2 ZZZ3 KDR DOP1B SSRP1 NFKB2 CEP170 PHF10 PRPF3 TBC1D2 GEMIN8 UIMC1 CAAP1 WBP11 GPALPP1 WDR75 CBX1 TTF2 ATF7IP PIEZO2
PCNP XPC SETD1A ESF1 ZRANB2 ADRB1 EME1 RAPH1 SF3A1 SNRK STRN3 RNF113A PENK SIN3A VPS4B STIMATE-MUSTN1 EIF4G2 PSIP1 CLINT1 GOLGA4 RNF169 MAGED4B CLGN SPAG1 STRN4
CDCA7L SDK1 LIG1 IGF2R HDAC2 JRKL AHCYL1 UVSSA GBF1 SLC8B1 MLLT1 NRCAM SF3B2 REEP4 TYSND1 CFAP97 HIVEP1 RUNDC3B STK3 MFAP1 RRP8 ZC3H18 MARCHF7 PDAP1 PSMA3
WAPL SETX GTPBP4 WDR44 PABPC1L2B MPHOSPH6 MYH9 PURB EIF3CL VPS4A DVL3 DDX54 NOB1 TMEM87B ATP10A ABCA2 TRIP12 DNAJC1 STX17 MTRES1 NOP14 CRACDL LEO1 ARID4B USP10
SLC2A13 PJA1 SUB1 CSTF3 LMBRD1 BOD1L1 PPP1R11 SMARCA4 PACSIN3 KDM1A NEK1 NIPBL INTS10 RFC1 CHAF1A CPSF2 ZNF652 CEP152 CECR2 PACSIN2 GAB2 RIOK3 REEP3 SH3BP2 F5
GPR137C HECTD1 IFNAR2 YJU2 DCAF6 ZBTB33 REXO1 OSBPL5 VRK3 SON POLR2F RABL6 BMP2K FBXW9 EPC2 CHD8 GRWD1 PABPC1L2A KDM7A UNC93B1 MYSM1 PRRC2B KIF27 SAAL1 EXOSC9
STK4 CERS3 MCM3 NOL8 DDX10 AVEN PPP6R1 MYBBP1A CTU2 BRCA2 RPLP0 FLNB MTCL3 STK39 PRPF40A CLNS1A MYO18A KDM2B DDX46 NACA2 MAPK6 RAB11FIP1 EDAR SLC4A2 PACSIN1
RANBP3 MYOM2 HDAC6 NAA30 STX1A TFIP11 SEC63 RBPJ TCF12 GCFC2 MAGED4 TMEM132D RBM10 TIAM1 TJP2 RBL1 RPLP2 RPRD2 PLEKHF1 RCAN3 UTP3 HMX3 RTF1 ZMYND8 NGRN
FRMPD4 FBXO31 HES6 IPO8 SMARCA2 OXSR1 FUNDC1 REV3L GNAI3 HERC1 HEATR6 TCOF1 BAZ2B ZNHIT3 CCDC40 MST1R NUCKS1 DCAF5 PHF8 CLIP1 SLC9A5 NOLC1 FAM177A1 PARD6A TTF1
KDM4A TMX1 SESN1 TLE4 RIC8B RREB1 GSE1 FIP1L1 U2SURP STX4 ASXL2 MYB CD6 UBE2O ATL1 DNAJB2 PLCE1 XPR1 DNAJA2 BSN CDYL MSH6 SNAPC3 EPB41L1 HLTF
HAUS7 EIF1AD FTSJ3 ZNF121 PTGES3 TJP1 MAP9 FMNL1 ENOX2 SUZ12 NOP2 PWP1 NFKBIA PDE3A MYCN NRBP2 TINF2 JHY OSBP USP16 ZNF292 RBBP6 ZCRB1 ZC3H13 FAM219B
ZNF629 RBM33 SNAPC4 PIAS1 VARS1 ATG4B CDKN3 DHX16 DVL2 ANTXR1 VPS13C MCM2 DNAJC17 PLEKHH2 TOP2B TTBK2 CCDC97 PRRC2A TBC1D2B SKA3 SART1 USP42 ZNF639 AKAP13 UBN1
SLC18A1 LIMA1 BCCIP FNBP4 CD2BP2 ZNF609 SEPTIN1 IFT38 PRDM4 MORC2 BZW2 USP20 ANKRD28 CHMP3 ZEB2 RPLP1 PHF14 ZMYM4 MPHOSPH8 BRPF1 NEK3 UTP20 SEPTIN2 ERCC6 IRAG1
DNAJC2 KDM2A BYSL SYDE1 MAP1A NAV1 BRWD1 G3BP2 ACBD5 CPD BAP1 BRCA1 MYH14 FOXN3 NOM1 PCM1 CHGB STARD13 HIRIP3 ANAPC2 RABGAP1 AHNAK ZNF367 KAT6B PARG
ATRX MAK16 CTDP1 ZNF704 SEPTIN7 IP6K2 HDAC1 OTUD5 TMEM181 GPRASP2 FEZ2 PACS1 CENPC MED13L EIF5B HERC2 BRIP1 POLR3G CD320 SDAD1 SCNM1 IFRD2 STRN TMCC2 PRPF38A
DENND4C RANBP2 SEPTIN4 EFCC1 ATP2B1 RAPGEF6 THOC5 EIF3C PCYT1A CERS6 OSBPL8 CEBPZ ALKBH5 ASAP1 ARMCX3 EPC1 NCAPH SRRT TAF1 PAM PLA2G4A PAXBP1 CDC37 RETREG3 EAPP
SIRT2 RIMBP2 HSP90AA1 CTNNA3 EXO1 DEK AKAP12 CSRNP1 ZC3H4 RABGAP1L TIAM2 LTV1 NUP98 FBLN2 KANSL2 AP3B1 PPP1R7 IRS4 ISY1 HSP90B1 EFTUD2 DENND2C SENP3 ACP1 GIT1
CHD2 TCEAL3 POGZ CLPX STIMATE ANKRD26 MYO10 PEX19 PCLO ACIN1 PTEN WDR43 EHBP1L1
